protein-disulfide reductase [NAD(P)H] activity
Canis lupus familiaris, Gene Ontology annotations

Catalysis of the reaction: protein-dithiol + NAD(P)+ = protein-disulfide + NAD(P)H + H+.

Identifier: GO:0047134
Synonyms: protein disulfide reductase (NAD(P)H) activity; protein-disulfide reductase (NAD(P)) activity
Parent terms: is a protein-disulfide reductase activity; is a oxidoreductase activity, acting on a sulfur group of donors, NAD(P) as acceptor
Child terms with annotated genes: thioredoxin-disulfide reductase (NADPH) activity (5)
Aspect: molecular function
Evidence codes: IEA electronic annotation

Genes annotated directly (3):
- NXN (nucleoredoxin): enables, IEA
- PGK1 (phosphoglycerate kinase 1): enables, IEA
- TXNDC17 (thioredoxin domain containing 17): enables, IEA

Further genes annotated to more specific terms (4):
- SELENOT (selenoprotein T)
- TXNRD1 (thioredoxin reductase 1)
- TXNRD2 (thioredoxin reductase 2)
- TXNRD3 (thioredoxin reductase 3)
